mannokinase activity
Gallus gallus, Gene Ontology annotations

Catalysis of the reaction: ATP + D-mannose = ADP + D-mannose 6-phosphate.

Identifier: GO:0019158
Parent terms: is a hexokinase activity
Aspect: molecular function
Evidence codes: IBA biological aspect of ancestor

Genes annotated directly (2):
- GCK (glucokinase): enables, IBA
- HK3 (hexokinase 3 (white cell)): enables, IBA
